FAM83H (Homo sapiens): relations recorded in curated interaction databases

FAM83H interacts with AARSD1 (IntAct/BioGRID) [PMID 28514442, 33961781]; AKIRIN1 (BioGRID) [PMID 34711951]; AKIRIN2 (BioGRID) [PMID 34711951]; ANLN (BioGRID) [PMID 31586073]; APOBEC3D (IntAct/BioGRID) [PMID 28514442, 33961781]; B2M (IntAct) [PMID 28169297]; BOD1L1 (IntAct/BioGRID) [PMID 26496610]; BRCA1 (IntAct/BioGRID) [PMID 29656893]; BRF1 (BioGRID) [PMID 30413534]; C6orf141 (IntAct/BioGRID) [PMID 28514442, 33961781]; CAPZB (BioGRID) [PMID 35271311]; CBX1 (IntAct/BioGRID) [PMID 20360068]; CCDC8 (BioGRID) [PMID 24711643]; CCR1 (BioGRID) [PMID 33961781]; CDC16 (IntAct/BioGRID) [PMID 28514442, 33961781]; CDC20B (BioGRID) [PMID 26186194]; CDH1 (BioGRID) [PMID 25468996]; CEP135 (IntAct/BioGRID) [PMID 26638075, 34079125]; CFAP184 (BioGRID) [PMID 33961781]; CHMP4B (BioGRID) [PMID 31586073]; CHMP4C (BioGRID) [PMID 31586073]; CHTF18 (IntAct/BioGRID) [PMID 26496610]; CLEC16A (BioGRID) [PMID 36538041]; CLTC (IntAct/BioGRID) [PMID 26496610]; CNTROB (IntAct/BioGRID) [PMID 26638075].
FAM83H interacts with COPS5 (IntAct/BioGRID) [PMID 21145461]; CRYAA (BioGRID) [PMID 33961781]; CSNK1A1 (IntAct/BioGRID) [PMID 23455922, 26496610, 27684187, 28514442, 29789297, 32707033 and 3 more]; CSNK1A1L (IntAct/BioGRID) [PMID 29789297, 33961781, 36736316]; CSNK1D (IntAct/BioGRID) [PMID 26496610, 28514442, 29789297, 32707033, 33961781]; CSNK1E (IntAct/BioGRID) [PMID 23455922, 26496610, 28514442, 29789297, 32707033, 33961781]; DDX54 (IntAct/BioGRID) [PMID 26496610]; DISC1 (BioGRID) [PMID 33961781]; DNAAF10 (BioGRID) [PMID 28561026]; DNAJB2 (IntAct/BioGRID) [PMID 26186194, 28514442, 33961781]; DNAJB8 (BioGRID) [PMID 33961781]; DTNBP1 (BioGRID) [PMID 26186194]; DUSP16 (BioGRID) [PMID 33961781]; ECT2 (BioGRID) [PMID 31586073]; EGLN3 (BioGRID) [PMID 26972000]; ELAVL1 (BioGRID) [PMID 19322201]; ESR2 (BioGRID) [PMID 29509190]; FAM110D (BioGRID) [PMID 33961781]; FAM83F (BioGRID) [PMID 33961781]; FBXW11 (BioGRID) [PMID 25515538]; GAK (IntAct/BioGRID) [PMID 26496610]; GARRE1 (BioGRID) [PMID 29395067]; GFAP (BioGRID) [PMID 34079125]; GOT1 (BioGRID) [PMID 33961781]; GPRC6A (BioGRID) [PMID 26496610].
FAM83H interacts with GTSE1 (IntAct/BioGRID) [PMID 26496610]; HERC2 (BioGRID) [PMID 26186194]; HIF1AN (BioGRID) [PMID 26972000]; HRAS (IntAct) [PMID 34591642]; HSP90AA1 (IntAct/BioGRID) [PMID 19875381]; HSPB8 (IntAct/BioGRID) [PMID 28514442, 33961781]; IKBKG (IntAct/BioGRID) [PMID 30561431]; KIF14 (BioGRID) [PMID 31586073]; KIF20A (BioGRID) [PMID 31586073]; KIF23 (BioGRID) [PMID 31586073]; KRT18 (BioGRID) [PMID 34079125]; KRT19 (BioGRID) [PMID 34079125]; KRT2 (BioGRID) [PMID 33961781]; KRT40 (BioGRID) [PMID 33961781]; KRT73 (BioGRID) [PMID 33961781]; KRT78 (BioGRID) [PMID 33961781]; KRT8 (BioGRID) [PMID 34079125]; LGALS3BP (IntAct/BioGRID) [PMID 28514442, 33961781]; LOXL4 (BioGRID) [PMID 33961781]; LYAR (IntAct/BioGRID) [PMID 26496610]; LZTS2 (BioGRID) [PMID 29395067]; MAP2K2 (BioGRID) [PMID 33961781]; MAPRE1 (BioGRID) [PMID 29162697]; MLF1 (IntAct/BioGRID) [PMID 26186194, 28514442, 33961781]; MRPL4 (IntAct/BioGRID) [PMID 26186194, 28514442, 33961781].
FAM83H interacts with MYC (BioGRID) [PMID 29467282]; MYCL (IntAct/BioGRID) [PMID 28514442, 33961781]; NCAPH2 (IntAct/BioGRID) [PMID 28514442, 33961781]; NCK1 (BioGRID) [PMID 33961781]; NCK2 (BioGRID) [PMID 26186194, 33961781]; NEFL (IntAct/BioGRID) [PMID 28514442, 33961781]; NEFM (BioGRID) [PMID 34079125]; NIN (BioGRID) [PMID 28718761]; NINL (IntAct/BioGRID) [PMID 26638075, 28718761]; NOP9 (IntAct/BioGRID) [PMID 26496610]; NPAS1 (BioGRID) [PMID 33961781]; NR2C2 (BioGRID) [PMID 30463901]; NUP35 (BioGRID) [PMID 32344865]; NXF2 (IntAct/BioGRID) [PMID 28514442, 33961781]; NXF2B (IntAct/BioGRID) [PMID 28514442, 33961781]; ODF2 (IntAct/BioGRID) [PMID 26638075]; OR2A4 (BioGRID) [PMID 33961781]; ORMDL1 (IntAct/BioGRID) [PMID 26496610]; P4HA2 (IntAct/BioGRID) [PMID 28514442]; PER2 (BioGRID) [PMID 33961781]; PIK3CA (IntAct) [PMID 34591642]; PLK4 (BioGRID) [PMID 24613305]; PPHLN1 (IntAct/BioGRID) [PMID 26496610]; PPM1E (IntAct/BioGRID) [PMID 28514442, 33961781]; PPP2R2B (BioGRID) [PMID 33961781].
FAM83H interacts with PRC1 (BioGRID) [PMID 31586073]; PRKD1 (IntAct/BioGRID) [PMID 31980649]; PTBP3 (IntAct) [PMID 22575643]; PTGES3L-AARSD1 (IntAct/BioGRID) [PMID 28514442, 33961781]; RABIF (BioGRID) [PMID 35831314]; RBM4B (IntAct/BioGRID) [PMID 26186194, 28514442, 33961781]; RNF41 (BioGRID) [PMID 29560723]; RUSC1 (IntAct/BioGRID) [PMID 26496610]; SAV1 (BioGRID) [PMID 33961781]; SAXO5 (IntAct/BioGRID) [PMID 28514442, 33961781]; SDF4 (BioGRID) [PMID 26186194]; SEC13 (BioGRID) [PMID 33961781]; SEC16A (IntAct/BioGRID) [PMID 26496610]; SEC23B (BioGRID) [PMID 33961781]; SFN (IntAct/BioGRID) [PMID 36931259]; SKP2 (IntAct/BioGRID) [PMID 28514442, 33961781]; SOCS6 (BioGRID) [PMID 26186194]; SOHLH1 (BioGRID) [PMID 33961781]; STIP1 (BioGRID) [PMID 33239621]; SYNE3 (BioGRID) [PMID 34079125]; TFDP3 (BioGRID) [PMID 26186194]; TIAL1 (IntAct/BioGRID) [PMID 28514442, 33961781]; TIPARP (BioGRID) [PMID 35439318]; TLE3 (BioGRID) [PMID 37689310]; TOP3B (BioGRID) [PMID 35748872].
FAM83H interacts with TRIM25 (BioGRID) [PMID 29117863]; TRIM37 (BioGRID) [PMID 33194618]; TRIM52 (BioGRID) [PMID 33961781]; TRIM66 (BioGRID) [PMID 31753913]; TSGA10IP (BioGRID) [PMID 33961781]; TSPYL1 (IntAct/BioGRID) [PMID 28514442, 33961781]; UNC45A (IntAct/BioGRID) [PMID 25036637, 28514442, 33961781]; VIM (BioGRID) [PMID 34079125]; VIRMA (BioGRID) [PMID 29507755]; WEE2-AS1 (BioGRID) [PMID 36123327]; YWHAB (IntAct/BioGRID) [PMID 36931259]; YWHAE (IntAct/BioGRID) [PMID 36931259]; YWHAG (IntAct/BioGRID) [PMID 36931259]; YWHAH (IntAct/BioGRID) [PMID 36931259]; YWHAQ (IntAct/BioGRID) [PMID 36931259]; YWHAZ (BioGRID) [PMID 36931259]; ZDHHC5 (IntAct) [PMID 31402609].